P granule (GO:0043186)
Caenorhabditis elegans, WormEnrichr library GO Cellular Component GeneRIF Predicted zscore

Set type: genes predicted for the term from their co-expression with genes already linked to it

Genes (200):
acly-2, acs-13, aka-1, ani-1, athp-1, C01F1.6, C06A1.4, C14B1.7, C27D9.1, C32D5.10, C50B6.3, C50E3.5, C50F2.2, cbd-1, cdc-48.1, ced-3, cey-2, cgh-1, chs-1, clk-2, cpb-3, cpg-1, cye-1, cyp-31A2, D1044.6,
dagl-2, deps-1, dgtr-1, dna-2, dock-11, duo-1, ect-2, efa-6, egg-1, egg-2, egg-3, egg-6, F19B10.5, F25G6.9, F26F2.7, F26G1.1, F31F6.1, F31F6.2, F31F6.3, F33E11.3, F41H10.3, F45F2.10, F54E12.2, F56C9.6, gex-3,
gfat-2, gla-3, gld-1, gld-3, gld-4, glh-2, glp-1, gls-1, gsox-1, H04D03.2, H05L14.2, hcp-1, hcp-4, him-1, him-6, hpo-40, hrde-1, icp-1, ifet-1, ima-1, ima-2, imb-3, inpp-4B, ints-1, ints-2,
isw-1, K09E3.7, K11H3.4, K11H3.8, K12D12.5, kca-1, kin-4, klp-19, lat-1, let-711, lex-1, lin-36, lotr-1, maco-1, maph-1.2, mask-1, mcm-2, mel-28, memi-1, memi-2, memi-3, mex-1, mex-5, mip-1, mip-2,
mre-11, mrp-4, mrp-7, msh-6, mut-7, nefr-1, nemp-1, nmy-2, nos-1, nos-3, npp-10, npp-14, npp-3, npp-7, npp-9, ntl-2.2, oops-1, orc-1, par-3, par-4, parp-1, perm-1, pgap-1, pid-5, plk-1,
plk-3, pod-1, pold-1, pole-1, pqn-59, prg-1, psme-4, ptc-1, puf-10, puf-11, puf-3, puf-5, puf-8, pup-2, R04D3.3, R07B7.2, R10H10.7, R119.1, rad-54.L, rbm-26, rcor-1, rga-3, rict-1, rme-2, rmh-1,
rnp-8, rpn-1, rpn-2, rskn-1, samp-1, scc-1, sel-5, sep-1, sin-3, smc-4, smc-6, sqv-5, sumv-1, sup-17, T07C4.3, T10C6.7, T11G6.5, T19B4.5, T21B10.3, T23H2.3, T24D1.3, tbc-2, tbcd-1, tim-1, uba-1,
uba-2, usip-1, usp-4, usp-48, W06B4.1, wago-1, wago-4, wdr-5.3, wee-1.3, wrn-1, xnd-1, xpf-1, Y41D4B.4, Y48G1C.8, Y53C12A.11, Y53F4B.9, Y56A3A.16, Y57A10A.31, Y59A8B.21, Y65A5A.2, zim-3, ZK688.5, ztf-20, zwl-1, zyg-9
